Organism: Mus musculus (genes given as human orthologs)
Source: ChEA3, literature ChIP-seq library
Content: genes bound by the factor in one published ChIP-seq study

Putative targets (1756):
CYP2U1 CDIPT MTARC2 ACSF2 TNIP1 HNRNPM LPCAT4 NIBAN2 CREG1 PTMA CSRNP1 NIPBL GSDMC SPTY2D1 POLR3GL DNAAF11 RASA3 NCOA2 SNORA75 BOLA3 ARHGAP25 POLD4 MED7 SMAD2 PIM2
FASTKD5 ZC3H12D LNX2 POLE4 PREX1 UBE3B PDK3 SPAG1 PYM1 FMNL3 AZI2 ADO CNKSR3 SNTN HNRNPD JPH3 TMEM50A PANX1 BACH2 CAMSAP2 PLAC8L1 DNAJC15 IFNA4 PLEKHM3 PRSS12
WDR38 RC3H1 FANCL TMEM114 BCR AXIN1 HERC4 RPAP3 BAIAP3 CAPZA2 SKOR1 DMRTB1 PDCD4 GMFG MTCH2 PCIF1 ABCC8 STK10 MRPL58 HJV APOBEC2 BBX RBM38 CLTA OSGIN1
GUCY2C HM13 IRGC CCDC146 PHIP DENND2D TXNDC11 MGAT5 CFAP184 TNS1 TIPE2 PIP4K2A SLC39A10 DDX6 LIMD2 MPEG1 IFRD1 RBM39 WIPF1 CD69 DAZAP2 TNRC6B TAGAP BAZ2A TNRC18
EMP1 MRPS18A SIRT7 NAGK UNC13B SMOX CHURC1 ARRDC3 AIRN EVA1B BAG1 RAP2C CSRP1 POMT1 CD28 OMG MSL2 KCNN4 PFDN1 CHST12 PROC KDM5C UBA52 TSPAN32 KMT5B
AP3M2 UCKL1-AS1 BCL10 BCOR ACSS1 SUSD3 SSC4D PRKCSH PABPC5 SBF1 PBXIP1 BRD2 FXR2 NAA50 MYH2 CD8B EID3 RUNX1 WASF2 CHD6 RETREG2 NFATC3 AFTPH ARHGAP17 IRS2
COPG1 PLAUR RPA1 WIPI2 CYTH2 ANP32A PRKG1 KMT2E BFSP2 BRD3 C1QTNF9 GPR183 PDP1 VDAC1 FBXL22 GABPB1 PHGDH PIK3AP1 STIM2 FNBP4 ZCCHC17 CPXM1 MEPCE EGR1 TAF5
FLI1 REPS1 KIF1B HACL2 NSG2 ELOVL5 BTG3 XCL1 BCL6B SMG7 EXOSC8 PI4K2A SIN3A DUSP2 ANKRD11 PLEKHA7 RNF139 S100A11 IL2RA EPC1 SEC31A SRL MFNG SEC22C MEF2D
RELL1 SLAMF6 ANKRD28 UST GSTT2 KSR2 ARL14 ARMC10 DAND5 PHYHD1 TRIM34 TIPARP SAT1 RUNX3 SLC3A2 MIR17 TTYH3 HECW1 IER5L HSPBP1 GNE BCL7B SMNDC1 DOCK10 IKZF1
PHRF1 MRM1 CNOT2 ELOVL6 ZMAT3 MMP9 HNRNPUL1 ELP3 LRCH2 CDKN1B HELB CNGA1 LDLR LMO1 RALGDS CDCA4 SP2 PCMTD1 PARP6 AGFG1 EEF1B2 ADD1 TPM1 CNOT4 TMEM65
PIK3IP1 CHCHD4 TBC1D14 NANOG ABLIM2 MXD1 PAN3 CEP70 PHLPP1 SCAMP4 MAFK USP28 PXYLP1 HEY1 PTGER3 PDIK1L MYL1 OPHN1 CASD1 BTG2 RAB3IP SNORD104 MRI1 GPR132 CEBPG
IL20RA PTPN18 ATP2B4 CLSTN3 POLR1D MAN1B1 ZYX MBP PRDM10 CCNA2 GALNT2 TPK1 BCL2L11 EVI2B JAK1 TRPC4AP ARHGEF11 PKIB RGS2 RSF1 FILIP1L VPS18 MOB3A CDK16 NPTN
ABHD8 P2RY10 MUC13 GPR18 MGAT1 XPA LRP3 PALS2 TBCEL KDM2B SNHG8 MFHAS1 MBD2 ACBD5 TMSB4X CD55 TANC1 PIK3R1 SDK1 ICAM2 CHRD LDLRAD3 CLCF1 CNNM3 ENPP6
ITPKB FAM107B ADD3 JTB AZIN1 ATP5PD ASCL4 CFDP1 ZSCAN12 LMOD1 SAMHD1 IGF2R PRRC2B ERCC4 STX2 SACM1L TARDBP CAMK1 ELF2 PRKCQ PCGF5 ADCY6 CST7 PSTPIP1 RALBP1
HOPX GAB3 AVL9 ZFAND2A SLC6A4 CLDN5 MARS2 ARPP21 STT3B ANGEL2 GRM8 MRPL33 DNMBP LEF1 MMADHC MBNL1 GPAT3 TAF8 PNMA5 HIVEP2 DTHD1 MAOA SET CKMT1A DPF3
DDR2 DUSP22 BHLHE41 ATAD5 MTM1 MAZ KLF6 CD3E GBX2 LAMTOR5 IER2 GCLM ACBD3 SLC20A1 FHL3 INO80B PRKCH RAMP1 SPATS2L CBY1 CYP46A1 ZC3H12A BRD8 ARHGAP21 PLPP3
CCDC88C CHST9 MIR139 BMI1 CUL4B UVRAG ADAM19 KIF26B MGST2 CRY1 RCSD1 AEBP2 PAOX PRR5L SLC12A7 CYP26C1 CELF2 FAM117B DNMT3A DAD1 SEC24C CDK9 ULK1 SOX4 MMP17
IGSF6 HDAC4 MIEF1 GZMB EXOC5 EIF5B EIF3K EFNA3 PML POU4F1 DCAF8 HDHD2 EED TYRO3 PRELID3B TCF7L1 KLRG1 INSR ST8SIA1 RBFOX1 ARHGEF3 PIK3C2A DVL2 WRN PDE8A
MYRIP H19 C5AR1 TGS1 SAMD5 HSF2BP BHMT CALM1 AHCY KBTBD11 TOX NUF2 CDC37 THAP12 PICALM S100A6 LAMP2 SNRNP35 EEF2 LPCAT3 SOBP TNFRSF14 EHD3 IRF1 HS3ST3B1
CEP97 MRPS23 LAP3 KCNJ8 ASAP3 PARK7 RNF216 SEMA4D DNAAF5 CD37 HS6ST3 SBK1 CAMK1D SELENBP1 DIP2A CYRIB METTL8 LRRC4C CYFIP2 ERCC6 ARAP2 NCOR2 CRYBA4 MEIS3 HMGCL
MS4A7 LY9 MYD88 KAT6B IGFBP1 DNAAF4 CRYBG1 ADGRD1 RASA1 SLC39A2 CCNDBP1 PYGO1 GPR142 EPS8L3 MXD4 RFLNA ZFAND3 ICMT SNX9 NSMCE1 CD8A ARL4C PRSS2 RGS1 SRCIN1
METRNL MGA MXD3 PGM2L1 BTG1 KLHDC9 CHD2 RCL1 MAPK6 FYN SPACA4 SOCS3 KMT2C LPAR4 HES2 DNM3OS FASTKD1 DCX GRAMD2B TM6SF1 PRPF3 ALS2CL SCARB2 SNRPD3 SIM1
ALKBH8 CIB1 H3-3A TREX1 AGO3 ATP8A2 BPGM VPS37B FHAD1 TMEM26 BRPF1 KLF2 ETV2 PRICKLE3 GBP5 ARID5A LRRC8B KIF16B EXOC2 COL1A2 IZUMO1R VAMP4 MLLT10 IER5 COX7A2L
PBX3 TMEM154 XPO6 TENT5C PPP1R9B AGL KLHDC10 STK24 NEK7 FGF9 SMAD5 FRMD5 TPCN1 CFAP20 ANKRD44 PDK1 VWA5B1 GNAI2 UAP1 PHYKPL GRAP2 RPH3AL KCNMB1 HERPUD2 NCK2
LMNA NAP1L4 EIF2AK3 GLRX3 LIN54 SH3D19 CEP350 TENM1 NR2C1 DUT MALT1 ANKAR WFIKKN2 BPNT2 CD2 PRDX6 KLHL42 ESYT3 SKAP2 PERP HDX TOR1AIP1 PKM DOCK11 MSRA
PYGL GNS CCDC162P TGFBRAP1 DYM MAN1A2 RHOH ATP6AP2 ARL5C PTPN4 CREB3L4 MOGAT1 HK3 TAB1 GRK2 HIPK1 MIR138-1 HNRNPF SIRAL2 NXF2 TBL1XR1 CREB1 CXCR4 CNGA2 RASGRP2
SMCHD1 FOS MICAL3 PLCXD2 CDK17 BTK ELK4 DNAAF1 ATAD1 MSN TMEM123 SGCA BTD POLR2E ESYT1 HECTD1 HTRA4 ZCCHC24 MRPL17 SETMAR MORF4L1 KCTD10 ENTHD1 DIPK1A RASL11A
CDK14 RABGAP1 INPP4B FYRD1 DLGAP4 NEU4 UCHL5 MYO1B PWWP3B SCN8A PRRT1 NR4A3 BABAM2 TRIM33 AURKB MCTS1 ETS1 CAMK4 GPR50 SLC25A45 CDK5R1 COL1A1 AMZ2 LYRM7 CHIC2
STOML1 IKZF4 NR1D1 PNPLA7 NKRF SCARNA2 EDEM1 RNF44 SOX12 ATG16L2 RPL14 SKIL RAB20 STAT4 SACK1D CBX7 SLC37A3 DEPDC1B PDE6H SLC25A5 LRIG1 PTCH1 FBXW7 PCYT1B INPP5K
TRIM44 PTGR3 MTDH TSLIG3B CAMK2D NTRK1 NETO2 RNF26 GATA5 RAI1 CDKN2D METAP2 PRDM2 PNRC1 PABPC1 ADORA3 BPNT1 N4BP2 SS18 DPYSL3 PDCD10 MIR491 KLHL12 MAML3 RBM15
ZFP36L1 FABP5 HIBADH ZBTB5 HS6ST1 SNU13 PPP3CA CAMP PIGV SCYL2 ITGA4 CFAP45 FAM187B SLITRK3 CD247 CCNE2 DENND4A LETM2 SIPA1L1 RARG FAM78A MYO18A CACNG5 PCDHGC5 RAB33B
UMPS CD40LG KLF16 RRAS2 MIB2 ALDH1B1 MRPL44 FAS ASS1 KLF7 CCDC30 MIR15A PKN2 SLC66A3 TMEM97 CRADD GALNT17 FOXC2 IL36R PTBP3 EVL NR1D2 CCL3 NUP153 USH2A
DYRK2 ELOC PITPNA ACTA2 EPC2 TSC1 HEXB LGALS3BP CCL5 FZD9 FOXO3 ZRANB1 DNM3 HFM1 ZDHHC20 RPL5 RALGPS1 AKT3 PIM1 UPF2 SARS1 SDHB STK4 TRAF5 CDC14A
RBM28 GALNT9 IL18R1 FUT8 F2R CARM1 FCHSD2 STK25 HMG20B ELAC1 KCNJ16 CABLES2 FOXO1 LYST SMAP2 GPR101 ATP5F1D PRKACB COX10 TBC1D30 HIPK2 DEDD2 TXNDC16 CREBBP RAB5B
ADGRE5 ZSWIM6 BRS3 DIP2B HEXIM1 KCNIP2 PFN1 SEC11A IL21R PEAR1 CD163L1 PDGFRA ASF1A HDHD5 PSMA1 LDHD TNFSF11 TBC1D5 SETX RPN1 HSDL1 SKI MRPS26 ACTR1B VAV3
SLC22A16 CALHM5 FKRP DEFB4A KCNB2 PCDH11X XKR5 CFLAR IFNAR1 PTPN22 DCAF11 UBE2J1 MAD2L1 TSGA10 SH3BGRL CTNNA3 MMS19 RAB44 UCP2 FCGR3A FBXO28 MAP3K5 ZC3H8 IFNGR1 ZFP36L2
ID2 SQSTM1 CLK3 PIK3R5 NR4A1 PTK2B DAXX MPC2 CELA1 POGK ENPP1 DCAF7 GTF2I GPRIN3 DNMT1 EIF4G2 SELP DDX3X TLK1 ZC3H4 RASSF3 ZMIZ1 TFDP2 FOXJ3 LEKR1
DRC8 CCK ETS2 SECISBP2L EGFL6 TRAM1L1 SLC43A1 CD3D TACC1 IRAG1 ACER2 ADNP F2RL1 TPP2 ARID1A ATXN7L2 CD47 PTPN21 APBB2 HNRNPUL2 NDUFS1 DUSP7 BCL6 UIMC1 SNTB2
NEU1 PCYT1A PSEN2 ALOX5AP GLS SESN2 ARRDC4 KYAT1 GLRX MKNK2 HCST MCM7 IRF2 PXMP2 KDM6B GALNT1 CAST SH2D3C LRFN3 LDLRAP1 PTPN1 CYP20A1 RNF20 FBXO15 PLCL2
GRTP1 VKORC1L1 STAG3 CNPY1 TSC22D3 EXOSC4 ANKMY2 UTRN LMBR1L SERHL GSE1 CLCN6 GPR180 SLC25A53 IRF2BP2 CD82 STAG2 RB1CC1 MALAT1 CETN3 GPR160 BIRC2 BBS2 AGO1 ZFP36
NUP107 SRP14 C1GALT1 ZBTB42 BEND4 KLF3 JADE2 FZD1 USP12 UTS2B OS9 RELT CBLB PTPRC NEURL3 TRPV4 SYNM LTBP3 KCNT1 CD4 RASSF1 PITPNC1 ANXA6 DENND1A ISCU
PNCK DENND3 SPOCK2 TNFRSF10B SENP6 WDR26 ZBTB24 B4GALT1 CNN2 GUK1 CKMT2 IQGAP2 MLLT6 CARMIL2 RARA SERPINB7 EMG1 DEUP1 EMCN MYO10 PRPF18 TPI1 TRIB2 ATPSCKMT FAAH
HARBI1 RRBP1 COPS4 ATP8B4 CDT1 NPC1 ABCG1 GRK5 CR1L CNR2 MST1 AGBL2 GMNN FOSB SH3BP5 SPO11 ENG MIR211 ATF2 F12 COLGALT2 ANKRD2 ZDHHC12 MXI1 S100A10
LHX3 SLC44A5 PPP2CB WSCD2 FBXO33 PARP4 SMARCA4 EIF3J LANCL1 SH3BGRL3 TLE4 ABCA1 ADORA2A RNF4 FXYD5 PHF8 RIPOR1 CENPI ZFYVE1 PAQR8 NOTCH2 PEF1 MAP3K7 CD2BP2 ST6GAL1
KRT222 NUMA1 KREMEN1 FAM169BP WDTC1 FOXK1 ARL6IP5 FMNL1 FAM161A NUDT9 DNAJC13 DPT LCP2 SRI FAM169A RAB8A FRYL LRRFIP1 AP1M1 COQ8A OSR2 SAE1 CXXC5 SRRM1 NDUFA13
GOLGA1 KNL1 TXLNA AVPR1B HBS1L FOXJ2 TRIM24 SMPD3 DLEU2 PHEX CRACR2A DNM2 BPTF ZBTB25 FICD CEP89 EPN2 MAT2A MTAP PARP8 PATZ1 BAZ2B SNRPB2 COX18 FBXL3
KPNA4 GFOD2 PHF13 CRBN SIK1 ELP1 DYNC2I2 ZSCAN2 IL6ST ACOT11 TAF1 SSBP2 ST6GALNAC1 NDUFAF1 MAMLD1 ENTPD6 TECPR1 MIR23A PDCD1LG2 TNFRSF13B DUSP6 APLN PHF3 DUSP16 CXCR2
HIVEP1 PLCG2 TPRN NAA30 SYS1 MANBA GPR68 CLASP2 COBLL1 SCG5 AGO2 PPM1A ARL8A PLAT LPIN1 ITGA6 PPP2R5A CD6 LRP1 SLC45A1 IKZF3 FAM3D BIN1 GRK6 ZFX
CAPG ATP6V0D1 PABIR2 RGS10 CSF1R KAZALD1 INPP5D KDM5B SMYD3 SELPLG YTHDC1 PLAAT3 CHCHD7 PAG1 IL22RA2 REG4 FGD2 KLF13 NEURL1B NR3C1 SH3PXD2B GCH1 TNRC6C UBE2B RAB25
ARL6IP6 PCP4L1 RALGAPB USP45 EXOC8 HP1BP3 AQR ACP5 HMCN1 KCNG3 PPFIBP2 ADGRA2 TRPS1 OSBPL8 SLFN5 ATP1B3 TMEM218 YBX3 PHC3 LDB1 DLG2 SACS SEPHS1 ACADM BGN
ART4 ZMYM4 SOAT2 GUCY2F RAB21 INSC GIMAP7 SNTB1 AGPS DDR1 RBPJ SMAD3 TRAF1 IL20RB ECT2 PSMD14 MED27 CD9 MTMR10 RPP21 PLOD3 FAM20A DHDDS TRPM1 ZNRF3
MSTN PMVK MYO1E BZW1 SDR39U1 CENPV IL7R UBALD1 ADAMTS6 TLR8 ING3 EPHA7 GFI1 AKNA NFKBIA MLLT3 ERRFI1 LRRC8D SLC25A51 ISY1 RAB23 NSMCE4A PEMT EIF4A1 ICAM1
TAX1BP1 ROBO4 MED13L FADS2 CHRNA9 CCR7 MCL1 TMEM132D CNOT8 FYB1 ARID5B C1QTNF6 ZFP42 CNTRL PITPNM2 CUL3 N4BP2L1 NNT NPAS2 PECAM1 CEACAM5 TPT1 SUCLG1 DCUN1D3 HNRNPU
TES NHSL2 TCF7 PTPN3 RMDN1 RNF38 ORC2 PARP9 UTP3 STARD5 RPL31 COL26A1 IRF4 PAQR7 RNH1 LAPTM5 UXT FADD NT5E SACK1F IL12RB2 DYNC1LI2 FUBP1 SSBP3 GRAMD4
KCNC1 AKAP6 SPC24 MAX SLC15A1 SIKE1 MRPS21 TMEM185B SERP2 ABHD11 HDAC7 DCAF10 GRB7 TUT4 MYOZ3 ARHGAP45 OTUD1 NARS1 SPOCD1 TPST2 SLC5A11 ATP6V0A2 ARL5B CTTN RFT1
GRHL1 TUBA1A TGM2 SCML4 SERP1 ATG2A TCP11L2 S1PR4 KLHDC1 ETNK1 NFKBIZ HCFC1 EMP3 SAMD14 NDRG2 RNF39 NAA15 ZAP70 GARIN3 WWP1 OSBPL3 ORAI1 AHNAK CXCR5 NCF1
ST3GAL3 HEBP2 CCNT2 PER1 PAIP2B ZNFX1 L3MBTL1 ZEB1 DDIT4 TRIM8 BIRC5 CBX4 EHMT1 SMG6 IL9 TATDN2 SIK3 CEPT1 HLCS LYL1 NEMP2 IL13RA1 NOP10 FAM89A CERK
MIR152 ACP3 NSUN2 TMPRSS5 HSD17B14 WDFY2 ACTR3 ITGB3 SEC16A ZBTB14 PRDM1 ING1 TNPO2 BIRC3 SIGMAR1 HNRNPA3 FNBP1 IMPDH1 GOT1 PALM2AKAP2 GALT CD101 PDE7A CYTIP NHLRC3
NABP1 UBB LYPLA1 SLC30A5 CALN1 NFIA RCBTB2 SMAD7 POLR2A ZFP69 MTFR1L KHSRP STAT5A SIRT4 RAC2 GIMAP1 GCLC TASP1 GNMT PROM2 RNF149 POLR1A ADAR ITPKA AFF3
TNFAIP3 DOCK8 CIC VCAN MIR142 HRH2 NAV2 IL1RAPL2 STIM1 COG2 ENSA CIAO1 SP4 TPM3 PPP1CB RNF6 FCHO2 HMGB1 FLOT1 RAB14 DGKD BICDL1 SMC3 MRPL23 SAXO6
BBC3 PLEKHH1 OLIG3 FBXL5 CCDC9 FOXQ1 INSM2 ZNF148 ADGRG2 ZBTB41 CYP2S1 KAT6A RAD9A RNASEL LAS1L BTBD19 CRTC3 FOSL2 MAG SMU1 CDC73 ADIPOR2 CC2D1B PPCDC PROKR2
LRFN5 SPINK13 RIPOR3 ANKRD13C PACSIN3 IFNGR2 KIF23 KLHL24 S1PR1 COG6 SYN1 PER3 NSMAF FAM124B MARCKS ISG20 NT5C3A SNX31 MED4 FBXL14 CSGALNACT2 ST6GALNAC4 DRGX MELK MYH9
TOX2 CFL2 AP1M2 MAP1LC3B OC90 TMSB10 IKBKB TYROBP SP100 EZR ACAT1 CSNK1G3 XRN2 AIP MAB21L1 WDR5 SMC5 FHIP2A SNAI3 DNAJC5 TRIM35 SGK3 KMT2B RAD23B BPIFB6
CELSR3 SMARCA1 IQGAP1 EEIG1 LFNG NDFIP1 EMC9 PIK3CD CTBP1 UBASH3B GRAMD1A IFNG APOBEC4 ESPN CNOT3 FAM117A MCOLN1 PGS1 CAPN10 B3GAT2 WASHC3 PRDM13 ARHGAP23 SORCS1 CTCF
FRS2 KCTD2 IRX3 BUB1B SEC61A2 SERPINA10 TFPI SRPK1 TRMT61A FHOD3 RNF145 ANGPTL6 ITGB7 CASP8AP2 DGKH SIDT2 OTULIN HBP1 UBAC2 SUMF2 DNPEP JAKMIP1 HDC SSRP1 GPX4
TMEM132E CHMP4B VPS13B MAPKAPK3 RCC2 DHX40 CD83 FAM167B ZMYND8 FBXL4 VGLL4 KPNA1 ATP8A1 MED30 TBC1D10C ST8SIA6 CLDN15 SUGT1 SLC39A14 KCNV1 ZPBP2 STAT1 TGIF1 DNAJC1 LGALS9
CCNI IQSEC2 MINDY3 TNK2 ZFAND6 IP6K2 CCNE1 DCSTAMP CCR9 SOX3 LHFPL5 ATG4C SPCS3 SLC39A13 OGA ZC3H15 NPFFR1 TMEM44 ARHGEF1 NXF3 DTX1 GTF2IRD2 STAT5B SLA LZTS2
DCAF12 G3BP2 PDS5B MAN1C1 SLC4A3 SIAH3 UGGT1 CLEC2D WFS1 DUSP4 ARHGAP15 MIER1 COP1 STK17B SLC49A4 MC5R CITED2 ANKRD24 TACO1 TXK APBB1IP ANKFY1 CD34 KRT24 RAP1B
HSPB1 UBTD2 TGFBR2 SESN3 RRP12 CNOT6L TXNIP TSPAN14 RASSF2 TUBB4B CTDSP1 NR4A2 H2BP2 GGA1 STK11IP HAAO ARHGDIB ACAP2 AGBL5 CCN6 ARPC2 TNIP2 DTX3L HIVEP3 SLC35B3
RNF125 SARAF LYPD6B S100A3 CD320 SLC6A19 SLAMF1 CCRL2 ELF4 HMG20A RYBP PSD2 GSN RHOF SOCS1 RNF2 NEIL1 RBL2 POU6F1 GTF2A1 RAP1A INPP1 PDLIM1 GNA12 ZDHHC19
MAP4K4 CTCFL ABCC12 TTC7A DBH PLD2

Experiment (factor, PMID, method, cell type, species): FOXO1 25302145 CHIPSEQ TLYMPHOCYTE MOUSE
